positive regulation of trophectodermal cell proliferation
Macaca mulatta, Gene Ontology annotations

Any process that activates or increases the frequency, rate or extent of trophectodermal cell proliferation.

Identifier: GO:1904075
Synonyms: positive regulation of trophectoderm cell proliferation; up regulation of trophectoderm cell proliferation; up regulation of trophectodermal cell proliferation; up-regulation of trophectoderm cell proliferation; up-regulation of trophectodermal cell proliferation; upregulation of trophectoderm cell proliferation
Parent terms: is a positive regulation of cell population proliferation; is a regulation of trophectodermal cell proliferation
Regulates: positively regulates trophectodermal cell proliferation
Aspect: biological process
Evidence codes: IEA electronic annotation

Genes annotated directly (1):
- IGF1 (insulin like growth factor 1): involved in, IEA
